Organism: Sus scrofa
Source: Gene Ontology annotations
Aspect: biological process
Evidence codes: IEA electronic annotation

Genes annotated directly (1):
- WNT3A (Wnt family member 3A): involved in, IEA

GO term: positive regulation of mesodermal cell fate specification
Any process that activates or increases the frequency, rate or extent of mesoderm cell fate specification.
Identifier: GO:0048337
Synonyms: up regulation of mesodermal cell fate specification; up-regulation of mesodermal cell fate specification; upregulation of mesodermal cell fate specification
Parent terms: is a positive regulation of cell fate specification; is a regulation of mesodermal cell fate specification; is a positive regulation of mesodermal cell differentiation
Regulates: positively regulates mesodermal cell fate specification
